Unchar-13 iModulon
Bradyrhizobium diazoefficiens USDA 110, iModulonDB, dataset modulome

Regulator: Unchar
Function: Unknown
Category: Uncharacterized
Method: independent component analysis of an RNA expression compendium
Expression variance explained: 0.18%

Member genes:
- blr4764
- bsl1678
- bll0046
- bsr0029
- bsl8265
- bsl5243
- blr3523
- bsr0027
- bsl1987
- blr4333
- bll7902
- bsl2782
- blr6967
- bll3489
- blr6991
- blr4215
- blr0854
- bll2215
- blr3713
- bll6477
- blr1214
